PMC5114649-srep37324-s2.xls-S7 Table AllelicReads YY1-Gene Name Of The Nearest TSSs YY1
Homo sapiens, Enrichr library Rummagene transcription factors

Study: PMC5114649
Set type: gene sets mined from supplementary tables of open-access papers
Resource: https://rummagene.com/

Genes (28):
- APOOL (apolipoprotein O like)
- TIMM17B (translocase of inner mitochondrial membrane 17B)
- MSN (moesin)
- IDS (iduronate 2-sulfatase)
- SATL1 (spermidine/spermine N1-acetyl transferase like 1)
- SOWAHD (sosondowah ankyrin repeat domain family member D)
- IQSEC2 (IQ motif and Sec7 domain ArfGEF 2)
- PRPS2 (phosphoribosyl pyrophosphate synthetase 2)
- XPNPEP2 (X-prolyl aminopeptidase 2)
- RPL39 (ribosomal protein L39)
- SLC25A53 (solute carrier family 25 member 53)
- TLR8 (toll like receptor 8)
- TMSB4X (thymosin beta 4 X-linked)
- BMX (BMX non-receptor tyrosine kinase)
- RTL9 (retrotransposon Gag like 9)
- UPF3B (UPF3B regulator of nonsense mediated mRNA decay)
- VSIG1 (V-set and immunoglobulin domain containing 1)
- SMC1A (structural maintenance of chromosomes 1A)
- STEEP1 (STING1 ER exit protein 1)
- PIGA (phosphatidylinositol glycan anchor biosynthesis class A)
- MBTPS2 (membrane bound transcription factor peptidase, site 2)
- ATP2B3 (ATPase plasma membrane Ca2+ transporting 3)
- TMEM255A (transmembrane protein 255A)
- CLCN4 (Cl-/H+ antiporter 4)
- CYLC1 (cylicin 1)
- HSD17B10 (hydroxysteroid 17-beta dehydrogenase 10)
- EGFL6 (EGF like domain multiple 6)
- STAG2 (STAG2 cohesin complex component)
